U4atac/U6atac snRNP
Rattus norvegicus, Gene Ontology annotations

A ribonucleoprotein complex that contains the extensively base paired small nuclear RNAs U4atac and U6atac, a heptameric ring of Sm proteins associated with U4atac, the Lsm2-8 heptameric ring complex associated with U6atac, as well as several proteins that are unique to the U4atac snRNP or U6atac snRNPs, some of which remain associated with the U4atac/U6atac snRNA both while the U4atac snRNP is free or assembled into a series of spliceosomal complexes.

Identifier: GO:0071002
Parent terms: is a spliceosomal snRNP complex
Aspect: cellular component
Evidence codes: ISO sequence orthology

Shown not to apply (1):
- Sart3 (spliceosome associated factor 3, U4/U6 recycling protein): located in, ISO
